Organism: Pseudomonas aeruginosa PAO1
Source: Gene Ontology annotations
Aspect: molecular function
Evidence codes: IBA biological aspect of ancestor; IDA direct assay; IEA electronic annotation; ISS sequence or structural similarity

Genes annotated directly (4):
- oprH (PhoP/Q and low Mg2+ inducible outer membrane protein H1): enables, IDA PMID:21865172
- PA3988 (hypothetical protein): enables, IBA; ISS PMID:24938785
- PA4459 (hypothetical protein): enables, ISS PMID:23138981
- PA4460 (hypothetical protein): enables, IEA; ISS PMID:23138981

GO term: lipopolysaccharide binding
Binding to a lipopolysaccharide.
Identifier: GO:0001530
Synonyms: LPS binding
Parent terms: is a lipid binding; is a carbohydrate derivative binding
